Organism: Homo sapiens
Source: miEAA, NPInter mature

microRNAs (3):
- hsa-miR-193b-3p
- hsa-miR-342-3p
- hsa-miR-769-3p

microRNA set: ISOC2
